Organism: Homo sapiens
Source: Enrichr library DSigDB
Set type: genes related to a drug: targets, kinase assay hits, perturbation signatures and literature links
Resource: http://tanlab.ucdenver.edu/DSigDB/DSigDBv1.0/

Genes (11):
- HIF1A (hypoxia inducible factor 1 subunit alpha)
- TDP1 (tyrosyl-DNA phosphodiesterase 1)
- HSD17B10 (hydroxysteroid 17-beta dehydrogenase 10)
- GAA (alpha glucosidase)
- STK33 (serine/threonine kinase 33)
- CYP1A2 (cytochrome P450 family 1 subfamily A member 2)
- CYP2D6 (cytochrome P450 family 2 subfamily D member 6 (gene/pseudogene))
- DRD1 (dopamine receptor D1)
- AOC1 (amine oxidase copper containing 1)
- THPO (thrombopoietin)
- SLC9A7 (solute carrier family 9 member A7)

Set: Benzamil CTD 00000704
